# MAP7D1

Organism: Homo sapiens
Source: miEAA, miRTarBase mature

microRNAs (44):
- hsa-miR-3154
- hsa-miR-511-3p
- hsa-miR-4516
- hsa-miR-4677-3p
- hsa-miR-6878-5p
- hsa-miR-7974
- hsa-miR-18a-5p
- hsa-miR-6790-5p
- hsa-miR-191-3p
- hsa-miR-632
- hsa-miR-4288
- hsa-miR-5703
- hsa-miR-6890-5p
- hsa-miR-346
- hsa-miR-6870-5p
- hsa-miR-4658
- hsa-miR-4723-5p
- hsa-miR-1275
- hsa-miR-6867-5p
- hsa-miR-615-3p
- hsa-miR-625-5p
- hsa-miR-3175
- hsa-miR-4525
- hsa-miR-18a-3p
- hsa-miR-320b
- hsa-miR-484
- hsa-miR-5010-5p
- hsa-let-7b-5p
- hsa-miR-3659
- hsa-miR-3675-5p
- hsa-miR-7111-5p
- hsa-miR-100-5p
- hsa-miR-7515
- hsa-miR-574-5p
- hsa-miR-6884-5p
- hsa-miR-6770-5p
- hsa-miR-485-5p
- hsa-miR-5698
- hsa-miR-6757-5p
- hsa-miR-4434
- hsa-miR-223-5p
- hsa-miR-654-3p
- hsa-miR-4665-5p
- hsa-miR-186-5p
